Organism: Mus musculus
Source: Gene Ontology annotations
Aspect: biological process
Further genes annotated only to more specific terms: 1626
Evidence codes: IDA direct assay; IEA electronic annotation; IGI genetic interaction; IMP mutant phenotype; ISO sequence orthology

Genes annotated directly (12):
- Blvrb (biliverdin reductase B): acts upstream of or within, IMP (occurs in hematopoietic stem cell) PMID:33359909
- Bpgm (2,3-bisphosphoglycerate mutase): acts upstream of or within, IMP (occurs in erythrocyte) PMID:32966787
- Elp6 (elongator acetyltransferase complex subunit 6): acts upstream of or within, IMP PMID:30097576
- Grm2 (glutamate receptor, metabotropic 2): acts upstream of or within, IDA PMID:29024663
- Grm3 (glutamate receptor, metabotropic 3): acts upstream of or within, IDA PMID:29024663
- Npas4 (neuronal PAS domain protein 4): acts upstream of or within, IDA PMID:20626564
- Rest (RE1-silencing transcription factor): acts upstream of or within, IDA PMID:29024663
- Slc39a13 (solute carrier family 39 (metal ion transporter), member 13): acts upstream of or within, IMP (occurs in Golgi apparatus) PMID:39765234
- Slc7a11 (solute carrier family 7 (cationic amino acid transporter, y+ system), member 11): acts upstream of or within, IDA PMID:29024663
- Trp53 (transformation related protein 53): acts upstream of or within, IGI with Cep63 (occurs in neural stem cell; occurs in cerebral cortex) PMID:26158450
- Ulk1 (unc-51 like kinase 1): acts upstream of or within, ISO | involved in, ISO
- Umod (uromodulin): acts upstream of or within, IMP PMID:28785050

Genes annotated directly: acts upstream of or within, ISO (7):
Plxnb2, Ang3, Ang2, Ang4, Ubr4, Ang, Kcmf1

Genes annotated directly: acts upstream of or within, ISO | involved in, IEA; ISO (5):
Atm, Oma1, Chek2, Sqstm1, Trim32

Genes annotated directly: involved in, IEA (10):
Atp7a, Derl1, Derl2, Derl3, Kat5, Map2k4, Nfe2l1, Nfe2l2, Park7, Stub1

Genes annotated directly: involved in, IEA; ISO (4):
Atg7, Dele1, Mettl1, Prkaa1

GO term: cellular response to stress
Any process that results in a change in state or activity of a cell (in terms of movement, secretion, enzyme production, gene expression, etc.) as a result of a stimulus indicating the organism is under stress. The stress is usually, but not necessarily, exogenous (e.g. temperature, humidity, ionizing radiation).
Identifier: GO:0033554
Parent terms: is a response to stress; is a cellular response to stimulus
Child terms with annotated genes: DNA damage response (745); cellular response to starvation (206); regulation of mRNA stability involved in response to stress (1); stress-activated protein kinase signaling cascade (22); neuron projection regeneration (37); cellular response to heat (58); response to endoplasmic reticulum stress (252); cellular response to immobilization stress (1); cellular response to topologically incorrect protein (104); DNA protection (5); cellular response to water deprivation (3); regulation of translation in response to stress (25); cellular response to caloric restriction (1); cellular response to chemical stress (322); cellular response to cold (19); cellular detoxification of nitrogen compound (5); cellular response to anoxia (2); cellular response to hypoxia (143); cellular response to fluid shear stress (20); cellular response to sterol depletion (12); cellular senescence (53); cellular stress response to acid chemical (2); response to mitochondrial depolarisation (7); integrated stress response signaling (20); GDF15-GFRAL signaling pathway (6); stress-induced mitochondrial fusion (2)
